mitochondrial unfolded protein response
Homo sapiens, Gene Ontology annotations

The series of molecular signals generated as a consequence of the presence of unfolded proteins in the mitochondrial matrix; results in transcriptional upregulation of nuclear genes encoding mitochondrial stress proteins.

Identifier: GO:0034514
Synonyms: mtUPR
Parent terms: is a cellular response to unfolded protein
Aspect: biological process
Evidence codes: IBA biological aspect of ancestor; IMP mutant phenotype

Genes annotated directly (2):
- HSPD1 (heat shock protein family D (Hsp60) member 1): involved in, IBA
- ABCB10 (ATP binding cassette subfamily B member 10): involved in, IMP PMID:28315685
